Organism: Homo sapiens
Source: Harmonizome dataset DISEASES Text-mining Gene-Disease Association Evidence Scores
Set type: disease
Association: gene-disease associations from automated text-mining of biomedical literature
Measurement: association by text-mining

Genes (116):
COCH, AQP2, PDZK1IP1, HASPIN, AQP6, AQP7, CLDN9, AVP, HSPA4L, PHEX, AQP5, UBIAD1, HSPA4, KCNJ14, DNAH8, SCNN1A, OCM2, OCM, TLR10, PTGFR, AMER1, PDE8A, SGSM3, SLC26A4, CRLF1,
KCNJ9, KCNJ4, TOMM20, AQP1, KCNJ16, MRI1, BTG3, UNK, CLDN14, FBXO2, PDE9A, PDE8B, CLDN2, KCNE3, AQP3, CLDN6, BIN2, NCS1, SLC43A2, AQP4, HAND1, KCNQ4, PDE10A, PATE1, IARS1,
DFFB, SLC50A1, ACRV1, TNIP1, TRIM37, CACNA1F, SP3, OMG, NEDD4L, HSPA1B, KCNJ5, CLDN11, KCNJ8, GJB2, SIK1, KCNJ10, P2RY2, SLC25A16, TLR8, KCNA1, ADD1, KCNJ2, NID1, EFS, OXTR,
IFT122, TSPO, NCOA1, NFKB1, ACKR5, PDE4D, IRF7, PNOC, MYO7A, SLC1A3, A1BG, CASP3, HSPA1A, SGK1, ACTB, TNFAIP3, CLDN4, ATP12A, ATP4A, SLC12A3, HLA-DPB1, ACTG1, ALB, ASPSCR1, CASP7,
PRDX5, HLA-DRB4, HSD11B1, ANXA1, HLA-DRB5, FBL, CCL20, CACNA1A, C4A, HSD11B2, OAT, HLA-DQB3, MPZ, REN, PTPN22, KMT2A

Gene set: endolymphatic hydrops
